# negative regulation of CD8-positive, alpha-beta T cell proliferation

Organism: Mus musculus
Source: Gene Ontology annotations
Aspect: biological process
Evidence codes: IMP mutant phenotype; ISO sequence orthology

Any process that stops, prevents or reduces the frequency, rate or extent of CD8-positive, alpha-beta T cell proliferation.

Genes annotated directly (2):
- Slc4a2 (solute carrier family 4 (anion exchanger), member 2): involved in, IMP PMID:24515893
- Vsir (V-set immunoregulatory receptor): involved in, ISO

Identifier: GO:2000565
Parent terms: is a negative regulation of alpha-beta T cell proliferation; is a regulation of CD8-positive, alpha-beta T cell proliferation; is a negative regulation of CD8-positive, alpha-beta T cell activation
Regulates: negatively regulates CD8-positive, alpha-beta T cell proliferation
